Organism: Rattus norvegicus
Source: Gene Ontology annotations
Aspect: biological process
Evidence codes: IBA biological aspect of ancestor; IDA direct assay; IEA electronic annotation; ISO sequence orthology

Genes annotated directly (7):
- Coro1b (coronin 1B): involved in, ISO
- Ctnna2 (catenin alpha 2): involved in, ISO
- Dnai3 (dynein axonemal intermediate chain 3): involved in, IEA; ISO
- Gmfb (glia maturation factor, beta): involved in, IBA
- Gmfg (glia maturation factor, gamma): acts upstream of or within, ISO | involved in, IBA
- Hip1r (huntingtin interacting protein 1 related): involved in, IEA; ISO
- Pick1 (protein interacting with PRKCA 1): involved in, IDA PMID:18297063

GO term: negative regulation of Arp2/3 complex-mediated actin nucleation
Any process that stops, prevents, or reduces the frequency, rate or extent of actin nucleation mediated by the Arp2/3 complex and interacting proteins.
Identifier: GO:0034316
Parent terms: is a regulation of Arp2/3 complex-mediated actin nucleation; is a negative regulation of actin nucleation
Regulates: negatively regulates Arp2/3 complex-mediated actin nucleation
